# enzyme regulator activity

Organism: Xenopus laevis
Source: Gene Ontology annotations
Aspect: molecular function
Further genes annotated only to more specific terms: 666
Evidence codes: IEA electronic annotation; ISS sequence or structural similarity

A molecular function regulator that modulates a catalytic activity.

Genes annotated directly (1):
- mat2b.L (methionine adenosyltransferase 2 non-catalytic beta subunit L homeolog): enables, ISS

Genes annotated directly: enables, IEA (16):
birc7.L birc7.S dpm2.L dpm2.S jade3.S psmd1.L psmd1.S psmd2.L psmd2.S psmd3.L psmd3.S rgn.L sbf1.L sbf2.L sbf2.S xiap.L

Identifier: GO:0030234
Synonyms: catalytic regulator activity; enzyme modulator
Parent terms: is a molecular function regulator activity
Child terms with annotated genes: enzyme inhibitor activity (140); enzyme activator activity (249); kinase regulator activity (84); phosphatase regulator activity (57); ornithine decarboxylase regulator activity (4); cysteine-type endopeptidase regulator activity involved in apoptotic process (3); ubiquitin-protein transferase regulator activity (6); nucleoside-triphosphatase regulator activity (397); peptidase regulator activity (83)
